Set: TG(20:4(8Z,11Z,14Z,17Z)/20:0/22:5(7Z,10Z,13Z,16Z,19Z))
Species: Homo sapiens
Database: Harmonizome dataset HMDB Metabolites of Enzymes
Link: http://www.hmdb.ca/metabolites/HMDB55558
Set type: metabolite
Association: protein-metabolite associations by manual literature curation
Measurement: association by literature curation

Genes (34):
APOA1 APOA4 APOA5 APOB APOC3 APOE CD36 CEL CES1 CETP CPT1A CPT1B CPT2 DGAT1 DGAT2 LIPA LIPC LIPE LIPF LIPG LPL MGLL MOGAT1 MOGAT2 MOGAT3
MTTP P4HB PLB1 PNLIP PNLIPRP1 PNLIPRP2 PNPLA3 PNPLA4 SLC27A1
